Infectious myocarditis
Homo sapiens, Enrichr library Rare Diseases GeneRIF Gene Lists

Set type: genes associated with a disease
Resource: https://www.ncbi.nlm.nih.gov/gene/about-generif

Genes (9):
- PLAUR (plasminogen activator, urokinase receptor)
- TLR3 (toll like receptor 3)
- CFLAR (CASP8 and FADD like apoptosis regulator)
- ISG15 (ISG15 ubiquitin like modifier)
- STAT1 (signal transducer and activator of transcription 1)
- NFAT5 (nuclear factor of activated T cells 5)
- CCL2 (C-C motif chemokine ligand 2)
- PTX3 (pentraxin 3)
- SLC25A4 (solute carrier family 25 member 4)
